Organism: Rattus norvegicus
Source: miEAA, miRWalk GO mature

microRNAs (27):
- rno-miR-1-3p
- rno-miR-124-3p
- rno-miR-130a-3p
- rno-miR-146a-5p
- rno-miR-21-5p
- rno-miR-214-3p
- rno-miR-221-3p
- rno-miR-222-3p
- rno-miR-23a-3p
- rno-miR-23b-3p
- rno-miR-27a-3p
- rno-miR-27b-3p
- rno-miR-290
- rno-miR-293-5p
- rno-miR-29a-3p
- rno-miR-29b-3p
- rno-miR-29c-3p
- rno-miR-30a-5p
- rno-miR-30b-5p
- rno-miR-30c-5p
- rno-miR-30d-5p
- rno-miR-30e-5p
- rno-miR-338-3p
- rno-miR-34a-5p
- rno-miR-382-5p
- rno-miR-494-3p
- rno-miR-499-5p

microRNA set: GO0001701 in utero embryonic development
